Organism: Homo sapiens
Source: MSigDB 2026.2.Hs, GO biological process

Members (5):
- APCS (amyloid P component, serum)
- MYC (MYC proto-oncogene, bHLH transcription factor)
- HOXA7 (homeobox A7)
- CDK6 (cyclin dependent kinase 6)
- MIR125B1 (microRNA 125b-1)

Gene set: GOBP_NEGATIVE_REGULATION_OF_MONOCYTE_DIFFERENTIATION
negative regulation of monocyte differentiation
Exact source: GO:0045656
